# Paraproteinemia

Organism: Homo sapiens
Source: Enrichr library GeDiPNet 2023
Set type: genes associated with a disease
Resource: http://gedipnet.bicnirrh.res.in/

Genes (9):
- CCND1 (cyclin D1)
- DNAH11 (dynein axonemal heavy chain 11)
- ELL2 (elongation factor for RNA polymerase II 2)
- HLA-B (major histocompatibility complex, class I, B)
- LIG4 (DNA ligase 4)
- TNFRSF13B (TNF receptor superfamily member 13B)
- TOM1 (target of myb1 membrane trafficking protein)
- ULK4 (unc-51 like kinase 4)
- USP8P1 (USP8 pseudogene 1)
